# oxidoreductase activity, acting on a sulfur group of donors

Organism: Xenopus tropicalis
Source: Gene Ontology annotations
Aspect: molecular function
Evidence codes: IBA biological aspect of ancestor; IEA electronic annotation

Catalysis of an oxidation-reduction (redox) reaction in which a sulfur-containing group acts as a hydrogen or electron donor and reduces a hydrogen or electron acceptor.

Genes annotated directly (2):
- ifi30 (interferon, gamma-inducible protein 30): enables, IBA
- srxn1 (sulfiredoxin 1): enables, IEA

Further genes annotated to more specific terms (45):
- chchd4 (coiled-coil-helix-coiled-coil-helix domain containing 4)
- clic1 (chloride intracellular channel 1)
- coa7 (cytochrome c oxidase assembly factor 7)
- dld (dihydrolipoamide dehydrogenase)
- dnajc10 (DnaJ heat shock protein family (Hsp40) member C10)
- ero1a (endoplasmic reticulum oxidoreductase alpha)
- ero1b (endoplasmic reticulum oxidoreductase beta)
- gfer (growth factor, augmenter of liver regeneration)
- glrx (glutaredoxin)
- glrx2 (glutaredoxin 2)
- gsr (glutathione reductase)
- gsto1 (glutathione S-transferase omega 1)
- gsto2 (glutathione S-transferase omega 2)
- LOC100498068 (thioredoxin)
- LOC100498224 (thioredoxin)
- LOC100498331 (glutathione S-transferase omega-1)
- msra (methionine sulfoxide reductase A, gene 1)
- msra.2 (methionine sulfoxide reductase A, gene 2)
- msrb1 (methionine sulfoxide reductase B1)
- msrb2 (methionine sulfoxide reductase B2)
- msrb3 (methionine sulfoxide reductase B3)
- nxn (nucleoredoxin)
- pcyox1 (prenylcysteine oxidase 1)
- pcyox1l (prenylcysteine oxidase 1 like)
- pdia6 (protein disulfide isomerase family A member 6)
- qsox1 (quiescin sulfhydryl oxidase 1)
- qsox2 (quiescin sulfhydryl oxidase 2)
- selenbp1 (selenium binding protein 1)
- selenot (selenoprotein T)
- sqor (sulfide quinone oxidoreductase)
- sumf1 (sulfatase modifying factor 1)
- suox (sulfite oxidase)
- tlr12 (toll-like receptor 12)
- tmx1 (thioredoxin-related transmembrane protein 1)
- tmx2 (thioredoxin related transmembrane protein 2)
- tmx4 (thioredoxin-related transmembrane protein 4)
- txn (thioredoxin)
- txn2 (thioredoxin 2)
- txndc12 (thioredoxin domain containing 12 (endoplasmic reticulum))
- txndc17 (thioredoxin domain containing 17)
- txnrd1 (thioredoxin reductase 1)
- txnrd2 (thioredoxin reductase 2)
- txnrd3 (thioredoxin reductase 3)
- XB5909790 (MGC80314 protein)
- XB5961763 (uncharacterized XB5961763)

Identifier: GO:0016667
Synonyms: oxidoreductase activity, acting on sulphur group of donors
Parent terms: is a oxidoreductase activity
Child terms with annotated genes: disulfide oxidoreductase activity (33); oxidoreductase activity, acting on a sulfur group of donors, NAD(P) as acceptor (8); oxidoreductase activity, acting on a sulfur group of donors, oxygen as acceptor (10); oxidoreductase activity, acting on a sulfur group of donors, disulfide as acceptor (8); oxidoreductase activity, acting on a sulfur group of donors, quinone or similar compound as acceptor (6); sulfiredoxin activity (1)
